# cytidine kinase activity

Organism: Rattus norvegicus
Source: Gene Ontology annotations
Aspect: molecular function
Evidence codes: IEA electronic annotation; ISO sequence orthology; ISS sequence or structural similarity

Catalysis of the reaction: ATP + cytidine = ADP + CMP.

Genes annotated directly (4):
- Dck (deoxycytidine kinase): enables, ISO
- Uck1 (uridine-cytidine kinase 1): enables, ISO
- Uck2 (uridine-cytidine kinase 2): enables, ISS; IEA; ISO
- Uckl1 (uridine-cytidine kinase 1-like 1): enables, IEA; ISO

Identifier: GO:0043771
Parent terms: is a nucleoside kinase activity
